# auxotrophy (glutamic acid)

Organism: Saccharomyces cerevisiae S288C
Source: Saccharomyces Genome Database phenotype annotations

Genes whose perturbation gives this phenotype (3):
- GRX5 (monothiol glutaredoxin GRX5): null, classical genetics PMID:11950925
- IBA57 (Iba57p): null, classical genetics PMID:18086897
- ACO1 (aconitate hydratase ACO1): null, classical genetics PMID:15692048

Parent terms: is a auxotrophy
